# GO0070419 nonhomologous end joining complex

Organism: Mus musculus
Source: miEAA, miRWalk GO mature

microRNAs (3):
- mmu-miR-136-5p
- mmu-miR-324-3p
- mmu-miR-124-3p
